Organism: Homo sapiens
Source: Enrichr library Rummagene transcription factors
Set type: gene sets mined from supplementary tables of open-access papers
Resource: https://rummagene.com/

Genes (10):
CTSC DCT HERC2 OCA2 PDE3A SIK1 SOX5 TPCN2 TSPAN10 TYR

Gene list: PMC10350142-nihpp-2023.06.28.23291873v1.pdf-3-SOX6 SOX6
Study: PMC10350142
